Organism: Drosophila melanogaster
Source: Gene Ontology annotations
Aspect: biological process
Evidence codes: IMP mutant phenotype

Genes annotated directly (1):
- cry (cryptochrome): involved in, IMP PMID:9845369

Further genes annotated to more specific terms (1):
Rh7

GO term: response to blue light
Any process that results in a change in state or activity of a cell or an organism (in terms of movement, secretion, enzyme production, gene expression, etc.) as a result of a blue light stimulus. Blue light is electromagnetic radiation with a wavelength of between 440 and 500nm.
Identifier: GO:0009637
Synonyms: blue light response; blue-light response; response to blue light stimulus
Parent terms: is a response to light stimulus
Child terms with annotated genes: response to photoperiod, blue light (1); cellular response to blue light (1)
